phosphatidylglycerol binding
Bos taurus, Gene Ontology annotations

Binding to phosphatidylglycerol.

Identifier: GO:1901611
Parent terms: is a phospholipid binding; is a anion binding
Child terms with annotated genes: cardiolipin binding (9)
Aspect: molecular function
Evidence codes: IEA electronic annotation; ISS sequence or structural similarity

Genes annotated directly (3):
- A0AAA9U0R7: enables, IEA
- PITPNC1 (phosphatidylinositol transfer protein cytoplasmic 1): enables, IEA
- SFTPD (surfactant protein D): enables, ISS

Further genes annotated to more specific terms (9):
- UQCC3 (ubiquinol-cytochrome c reductase complex assembly factor 3)
- ATP8B1 (ATPase phospholipid transporting 8B1)
- GSDMD (gasdermin D)
- MME (membrane metalloendopeptidase)
- RPE65 (retinoid isomerohydrolase RPE65)
- SPATA18 (spermatogenesis associated 18)
- UCP1 (uncoupling protein 1)
- GSDME (gasdermin E)
- STOML2 (stomatin like 2)
